Organism: Rattus norvegicus
Source: Rat Genome Database, Mammalian Phenotype annotations

Genes whose perturbation gives this phenotype (1):
- Atp7b (ATPase copper transporting beta): PMID:11509115

Phenotype: jaundice
clinical manifestation of hyperbilirubinemia, with deposition of bile pigments in the skin, resulting in yellowish staining of the skin and mucous membranes
Identifier: MP:0000611
Synonyms: icterus
Parent terms: is a abnormal liver physiology
